GO term: abscisic acid glucose ester beta-glucosidase activity
Species: Arabidopsis thaliana
Database: Gene Ontology annotations
Description: Catalysis of the reaction: abscisic acid glucose ester + H2O = abscisic acid + beta-D-glucose.
Identifier: GO:0051993
Synonyms: ABA-GE beta-glucosidase activity
Parent terms: is a beta-glucosidase activity
Aspect: molecular function
Evidence codes: EXP inferred from experiment; IDA direct assay; IEA electronic annotation

Genes annotated directly (1):
- BGLU18 (beta glucosidase 18): enables, IDA PMID:16990135; EXP PMID:17923167; IEA
